Organism: Homo sapiens
Source: Enrichr library Virus-Host PPI P-HIPSTer 2020
Set type: human proteins that interact, or are predicted to interact, with a virus or viral protein
Resource: http://phipster.org/

Genes (9):
- PTK2 (protein tyrosine kinase 2)
- PTK2B (protein tyrosine kinase 2 beta)
- SFN (stratifin)
- YWHAB (tyrosine 3-monooxygenase/tryptophan 5-monooxygenase activation protein beta)
- YWHAE (tyrosine 3-monooxygenase/tryptophan 5-monooxygenase activation protein epsilon)
- YWHAG (tyrosine 3-monooxygenase/tryptophan 5-monooxygenase activation protein gamma)
- YWHAH (tyrosine 3-monooxygenase/tryptophan 5-monooxygenase activation protein eta)
- YWHAQ (tyrosine 3-monooxygenase/tryptophan 5-monooxygenase activation protein theta)
- YWHAZ (tyrosine 3-monooxygenase/tryptophan 5-monooxygenase activation protein zeta)

Set: Monkeypox virus Zaire-96-I-16 hypothetical protein (gene: F7R)
